# Drug ADME R-HSA-9748784

Organism: Homo sapiens
Source: Enrichr library Reactome 2022
Set type: genes taking part in a curated pathway
Resource: https://reactome.org/download-data

Genes (95):
- ABCB1 (ATP binding cassette subfamily B member 1)
- ABCC1 (ATP binding cassette subfamily C member 1 (ABCC1 blood group))
- ABCC2 (ATP binding cassette subfamily C member 2)
- ABCC3 (ATP binding cassette subfamily C member 3)
- ABCC4 (ATP binding cassette subfamily C member 4 (PEL blood group))
- ABCC5 (ATP binding cassette subfamily C member 5)
- ABCG2 (ATP binding cassette subfamily G member 2 (JR blood group))
- ACSM2A (acyl-CoA synthetase medium chain family member 2A)
- ACSM2B (acyl-CoA synthetase medium chain family member 2B)
- ACSM4 (acyl-CoA synthetase medium chain family member 4)
- ACSM5 (acyl-CoA synthetase medium chain family member 5)
- ACY1 (aminoacylase 1)
- ADH1A (alcohol dehydrogenase 1A (class I), alpha polypeptide)
- ALB (albumin)
- BCHE (butyrylcholinesterase)
- BSG (basigin (Ok blood group))
- CES1 (carboxylesterase 1)
- CES2 (carboxylesterase 2)
- CNDP2 (carnosine dipeptidase 2)
- CYP2C19 (cytochrome P450 family 2 subfamily C member 19)
- CYP2C8 (cytochrome P450 family 2 subfamily C member 8)
- CYP2C9 (cytochrome P450 family 2 subfamily C member 9)
- CYP2E1 (cytochrome P450 family 2 subfamily E member 1)
- CYP3A4 (cytochrome P450 family 3 subfamily A member 4)
- GGT1 (gamma-glutamyltransferase 1)
- GGT5 (gamma-glutamyltransferase 5)
- GGT6 (gamma-glutamyltransferase 6)
- GGT7 (gamma-glutamyltransferase 7)
- GLYAT (glycine-N-acyltransferase)
- GLYATL1 (glycine-N-acyltransferase like 1)
- GLYATL2 (glycine-N-acyltransferase like 2)
- GLYATL3 (glycine-N-acyltransferase like 3)
- GMPS (guanosine monophosphate synthase)
- GSTA1 (glutathione S-transferase alpha 1)
- GSTA2 (glutathione S-transferase alpha 2)
- GSTM1 (glutathione S-transferase mu 1)
- GSTP1 (glutathione S-transferase pi 1)
- GSTT1 (glutathione S-transferase theta 1)
- GUK1 (guanylate kinase 1)
- HPRT1 (hypoxanthine phosphoribosyltransferase 1)
- IMPDH2 (inosine monophosphate dehydrogenase 2)
- LOC107987479 (cytochrome P450 2D6)
- MAPDA (N6-Methyl-AMP deaminase)
- NME2 (NME/NM23 nucleoside diphosphate kinase 2)
- NT5C2 (5'-nucleotidase, cytosolic II)
- NUDT15 (nudix hydrolase 15)
- PCK1 (phosphoenolpyruvate carboxykinase 1)
- PON1 (paraoxonase 1)
- PON3 (paraoxonase 3)
- RNASE1 (ribonuclease A family member 1, pancreatic)
- SLC16A1 (solute carrier family 16 member 1)
- SLC22A1 (solute carrier family 22 member 1)
- SLC22A2 (solute carrier family 22 member 2)
- SLC22A3 (solute carrier family 22 member 3)
- SLC22A7 (solute carrier family 22 member 7)
- SLC28A2 (solute carrier family 28 member 2)
- SLC28A3 (solute carrier family 28 member 3)
- SLC29A1 (solute carrier family 29 member 1 (Augustine blood group))
- SLC29A2 (solute carrier family 29 member 2)
- SLC38A1 (solute carrier family 38 member 1)
- SLC38A3 (solute carrier family 38 member 3)
- SLCO1B1 (solute carrier organic anion transporter family member 1B1)
- SLCO1B3 (solute carrier organic anion transporter family member 1B3)
- SLCO2B1 (solute carrier organic anion transporter family member 2B1)
- SULT1A1 (sulfotransferase family 1A member 1)
- SULT1A4 (sulfotransferase family 1A member 4)
- SULT1C4 (sulfotransferase family 1C member 4)
- SULT1E1 (sulfotransferase family 1E member 1)
- SULT2A1 (sulfotransferase family 2A member 1)
- TPMT (thiopurine S-methyltransferase)
- UGT1A1 (UDP glucuronosyltransferase family 1 member A1)
- UGT1A10 (UDP glucuronosyltransferase family 1 member A10)
- UGT1A3 (UDP glucuronosyltransferase family 1 member A3)
- UGT1A4 (UDP glucuronosyltransferase family 1 member A4)
- UGT1A5 (UDP glucuronosyltransferase family 1 member A5)
- UGT1A6 (UDP glucuronosyltransferase family 1 member A6)
- UGT1A7 (UDP glucuronosyltransferase family 1 member A7)
- UGT1A8 (UDP glucuronosyltransferase family 1 member A8)
- UGT1A9 (UDP glucuronosyltransferase family 1 member A9)
- UGT2A1 (UDP glucuronosyltransferase family 2 member A1 complex locus)
- UGT2A2 (UDP glucuronosyltransferase family 2 member A2)
- UGT2A3 (UDP glucuronosyltransferase family 2 member A3)
- UGT2B10 (UDP glucuronosyltransferase family 2 member B10)
- UGT2B11 (UDP glucuronosyltransferase family 2 member B11)
- UGT2B15 (UDP glucuronosyltransferase family 2 member B15)
- UGT2B17 (UDP glucuronosyltransferase family 2 member B17)
- UGT2B28 (UDP glucuronosyltransferase family 2 member B28)
- UGT2B4 (UDP glucuronosyltransferase family 2 member B4)
- UGT2B7 (UDP glucuronosyltransferase family 2 member B7)
- UGT3A1 (UDP glycosyltransferase family 3 member A1)
- UGT3A2 (UDP glycosyltransferase family 3 member A2)
- VAV1 (vav guanine nucleotide exchange factor 1)
- VAV2 (vav guanine nucleotide exchange factor 2)
- VAV3 (vav guanine nucleotide exchange factor 3)
- XDH (xanthine dehydrogenase)
